# Thymus-derived regulatory T (Treg) cell, Thymus

Organism: Mus musculus
Source: CellMarker 2.0
Tissue: Thymus
Condition: normal

Marker genes (1):
- Nrp1 (neuropilin 1): experiment (PMID 24170313)

Cell Ontology: CL:0000815
Papers: Induced and thymus-derived Foxp3+ regulatory T cells share a common niche. European journal of immunology 2013 (PMID 24170313)
